Organism: Homo sapiens
Source: Enrichr library Orphanet Augmented 2021
Set type: genes associated with a disease
Resource: http://www.orphadata.org/

Genes (101):
- AC092835
- AKAP13 (A-kinase anchoring protein 13)
- AP5M1 (adaptor related protein complex 5 subunit mu 1)
- ARB2A (ARB2 cotranscriptional regulator A)
- AUTS2 (activator of transcription and developmental regulator AUTS2)
- B3GALT2 (beta-1,3-galactosyltransferase 2)
- BBS9 (Bardet-Biedl syndrome 9)
- BLTP1 (bridge-like lipid transfer protein family member 1)
- BMPR2 (bone morphogenetic protein receptor type 2)
- BRD10 (bromodomain containing 10)
- CAMK2D (calcium/calmodulin dependent protein kinase II delta)
- CAND1 (cullin associated and neddylation dissociated 1)
- CASD1 (CAS1 domain sialic acid O acetyltransferase 1)
- CCNT2 (cyclin T2)
- CDKN2B (cyclin dependent kinase inhibitor 2B)
- COG6 (component of oligomeric golgi complex 6)
- DDX6 (DEAD-box helicase 6)
- DENND4C (DENN domain containing 4C)
- DMXL1 (Dmx like 1)
- DNAJB14 (DnaJ heat shock protein family (Hsp40) member B14)
- DOP1A (DOP1 leucine zipper like protein A)
- FBXL3 (F-box and leucine rich repeat protein 3)
- FEM1B (fem-1 homolog B)
- FHIP2A (FHF complex subunit HOOK interacting protein 2A)
- FNDC3A (fibronectin type III domain containing 3A)
- FOCAD (focadhesin)
- HDX (highly divergent homeobox)
- IFIT5 (interferon induced protein with tetratricopeptide repeats 5)
- IFNA20P (interferon alpha 20, pseudogene)
- KIDINS220 (kinase D interacting substrate 220)
- KLHL28 (kelch like family member 28)
- KLHL9 (kelch like family member 9)
- MLLT3 (MLLT3 super elongation complex subunit)
- MON2 (MON2 regulator of endosome-to-Golgi trafficking)
- MTAP (methylthioadenosine phosphorylase)
- MTMR6 (myotubularin related protein 6)
- MTMR9 (myotubularin related protein 9)
- MTX3 (metaxin 3)
- MYO5A (myosin VA)
- MYO9A (myosin IXA)
- PAFAH1B1 (platelet activating factor acetylhydrolase 1b regulatory subunit 1)
- PCMTD1 (protein-L-isoaspartate (D-aspartate) O-methyltransferase domain containing 1)
- PCNX1 (pecanex 1)
- PGAP1 (post-GPI attachment to proteins inositol deacylase 1)
- PJA2 (praja ring finger ubiquitin ligase 2)
- PKD2 (polycystin 2, transient receptor potential cation channel)
- PLEKHA1 (pleckstrin homology domain containing A1)
- POLI (DNA polymerase iota)
- PTAR1 (protein prenyltransferase alpha subunit repeat containing 1)
- RAB11FIP2 (RAB11 family interacting protein 2)
- RAB18 (RAB18, member RAS oncogene family)
- RALGAPA1 (Ral GTPase activating protein catalytic subunit alpha 1)
- RANBP6 (RAN binding protein 6)
- RAP2A (RAP2A, member of RAS oncogene family)
- RC3H2 (ring finger and CCCH-type domains 2)
- RELCH (RAB11 binding and LisH domain, coiled-coil and HEAT repeat containing)
- RSPRY1 (ring finger and SPRY domain containing 1)
- SCAMP1 (secretory carrier membrane protein 1)
- SCYL2 (SCY1 like pseudokinase 2)
- SECISBP2L (SECIS binding protein 2 like)
- SEL1L (SEL1L adaptor subunit of SYVN1 ubiquitin ligase)
- SENP6 (SUMO specific peptidase 6)
- SERINC1 (serine incorporator 1)
- SHOC2 (SHOC2 leucine rich repeat scaffold protein)
- SLC35A5 (solute carrier family 35 member A5)
- SNAPC3 (small nuclear RNA activating complex polypeptide 3)
- SNX13 (sorting nexin 13)
- TAOK1 (TAO kinase 1)
- TBCK (TBC1 domain containing kinase)
- TIA1 (TIA1 cytotoxic granule associated RNA binding protein)
- TMEM106B (transmembrane protein 106B)
- TMF1 (TATA element modulatory factor 1)
- TMX3 (thioredoxin related transmembrane protein 3)
- TNKS2 (tankyrase 2)
- TRIM23 (tripartite motif containing 23)
- UBL3 (ubiquitin like 3)
- UBR1 (ubiquitin protein ligase E3 component n-recognin 1)
- ULK2 (unc-51 like autophagy activating kinase 2)
- USP33 (ubiquitin specific peptidase 33)
- USP9X (ubiquitin specific peptidase 9 X-linked)
- VPS13C (vacuolar protein sorting 13 homolog C)
- VPS41 (VPS41 subunit of HOPS complex)
- WASHC4 (WASH complex subunit 4)
- WDR11 (WD repeat domain 11)
- WDR7 (WD repeat domain 7)
- YTHDF3 (YTH N6-methyladenosine RNA binding protein F3)
- ZBTB41 (zinc finger and BTB domain containing 41)
- ZDBF2 (zinc finger DBF-type containing 2)
- ZDHHC17 (zDHHC palmitoyltransferase 17)
- ZDHHC21 (zDHHC palmitoyltransferase 21)
- ZFAND5 (zinc finger AN1-type containing 5)
- ZFP90 (ZFP90 zinc finger protein)
- ZFYVE16 (zinc finger FYVE-type containing 16)
- ZIK1 (zinc finger protein interacting with K protein 1)
- ZMAT3 (zinc finger matrin-type 3)
- ZMYM2 (zinc finger MYM-type containing 2)
- ZNF12 (zinc finger protein 12)
- ZNF148 (zinc finger protein 148)
- ZNF597 (zinc finger protein 597)
- ZRANB1 (zinc finger RANBP2-type containing 1)
- ZYG11B (zyg-11 family member B, cell cycle regulator)

Set: KLHL9-related early-onset distal myopathy ORPHA:399081
